Organism: Danio rerio
Source: FishEnrichr library Phenotype GeneRIF Predicted zscore
Set type: genes predicted for the term from their co-expression with genes already linked to it

Genes (36):
- dmxl2 (Dmx like 2)
- cntn2 (contactin 2)
- dpysl2b (dihydropyrimidinase like 2b)
- ldb2a (LIM domain binding 2a)
- ctnnb1 (catenin beta 1)
- celf2 (cugbp, Elav-like family member 2)
- msi2b (musashi RNA-binding protein 2b)
- kif5aa (kinesin family member 5A, a)
- lgr4 (leucine rich repeat containing G protein-coupled receptor 4)
- dpysl3 (dihydropyrimidinase like 3)
- prox1a (prospero homeobox 1a)
- slc6a5 (solute carrier family 6 member 5)
- islr2 (immunoglobulin superfamily containing leucine rich repeat 2)
- hsp70.3 (heat shock cognate 70-kd protein, tandem duplicate 3)
- tcf7l2 (transcription factor 7 like 2)
- clstn1 (calsyntenin 1)
- arnt2 (aryl hydrocarbon receptor nuclear translocator 2)
- pcdh19 (protocadherin 19)
- sim1a (SIM bHLH transcription factor 1a)
- kidins220b (kinase D interacting substrate 220b)
- tgfbi (transforming growth factor, beta-induced)
- klf7a (KLF transcription factor 7a)
- ncam1a (neural cell adhesion molecule 1a)
- sptan1 (spectrin alpha, non-erythrocytic 1)
- sox6 (SRY-box transcription factor 6)
- zic3 (zic family member 3 heterotaxy 1 (odd-paired homolog, Drosophila))
- npas4a (neuronal PAS domain protein 4a)
- nrp2b (neuropilin 2b)
- agrn (agrin)
- appb (amyloid beta precursor protein b)
- cdk5r1b (cyclin dependent kinase 5, regulatory subunit 1b (p35))
- nsmfb (NMDA receptor synaptonuclear signaling and neuronal migration factor b)
- kirrel1a (kirre like nephrin family adhesion molecule 1a)
- shox (shox homeobox)
- robo1 (roundabout, axon guidance receptor, homolog 1 (Drosophila))
- kif1b (kinesin family member 1B)

Gene list: axonal fasciculation
